# negative regulation of glial cell-derived neurotrophic factor receptor signaling pathway involved in ureteric bud formation (GO:2000734)

Organism: Homo sapiens
Source: miEAA, GO Annotations indirect mature

microRNAs (7):
hsa-miR-1-3p, hsa-miR-10b-5p, hsa-miR-132-3p, hsa-miR-24-3p, hsa-miR-27a-3p, hsa-miR-29b-3p, hsa-miR-92a-3p
